# negative regulation of fibroblast apoptotic process (GO:2000270)

Organism: Rattus norvegicus
Source: miEAA, GO Annotations mature

microRNAs (2):
- rno-miR-101a-3p
- rno-miR-101b-3p
